# lipid localization

Organism: Sus scrofa
Source: Gene Ontology annotations
Aspect: biological process
Evidence codes: IEA electronic annotation

Any process in which a lipid is transported to, or maintained in, a specific location.

Genes annotated directly (1):
- STOML2 (stomatin like 2): involved in, IEA

Further genes annotated to more specific terms (264):
GRAMD1B, SURF4, NME4, CPT2, SPNS2, PLPPR4, ABCA6, PRELID2, FABP3, ABCB11, ABCB1, RELCH, PITPNB, APOL6, ATP8B2, PLA2G2D, APOA1, I3LV60, SLC5A8, ARV1, CLN3, XKR8, GRAMD1C, ATG2B, ATP11C,
ATP11B, XKR4, SLC22A2, SLC22A1, PHETA2, VPS53, SLC2A1, MFSD2B, ABCG5, OSBPL1A, FABP6, RAB11A, PLA2G12A, VPS13A, ABCA8, VPS4A, ATG9A, SLC22A6, CDC50B, CIDEB, APOA5, PLSCR5, ABCA12, ATP9A, ATP8B4,
PLSCR3, OSBPL5, PNPLA8, TMEM41B, SPART, SLCO4A1, PLA2G2A, OSBPL11, XKR7, VPS13C, APOBR, ABCA5, PLA2G12B, PPP1R1B, ABCA13, PPARD, STARD4, SLCO1C1, NPC1, LOC102168060, NPC2, ATP9B, SLCO2B1, STARD7, APOD,
C2CD2L, ANO5, PIP4K2A, GOT2, SLC22A11, A0A8W4FFD2, PLA2G2C, OSBPL8, PCTPA, OC90, SCARB1, SPNS1, STARD3NL, ABCA4, APOC3, XKR6, ABCA1, POMC, PLA2G1B, ABCC2, A0A287B9U4, LOC100523747, LEP, OSBPL6, SLC27A3,
PLEKHJ1, ARF1, FABP1, CLPTM1L, MSR1, LIPG, PLA2G5, SLCO3A1, ACSL1, LOC100621260, PLEKHA8, LOC100156421, LOC102157603, SLC10A1, SLCO2A1, LCAT, ATP8B1, PLSCR4, P2RX7, RBP4, FABP7, STARD5, ABCA7, TRPC5, PLA2G3,
ANO4, ABCA2, TSPO2, ATP8B3, A0A5G2R6H6, SLC27A6, ABCC11, SIGMAR1, BDKRB2, ELSPBP1, SOAT2, PITPNC1, GLTP, PLTP, VPS13D, BSPH1, OSBPL3, ABCG1, SAR1B, RBP2, TSKU, MFSD2A, PLA2G2F, APOM, ATG2A,
CRABP2, ABCD4, PITPNA, LOC100625134, CPT1B, SGPP1, PROCA1, APOA4, CERT1, NMUR2, PLA2G10, GLTPD2, ABCA16, SLC27A5, LOC106510284, SLC10A2, VPS51, A0A5G2R3N8, KCNQ1, STAR, SLC22A8, PRELID3B, PRELID1, GM2A, ESYT3,
PITPNM2, OSBPL10, SLC27A1, LOC100511343, APOE, ABCA14, NPC1L1, ABCD3, LOC100156062, OSBPL9, ATP10D, CDC50A, ACE, RPS6KB1, APOLD1, ATP10B, ABCD1, OSBP, STRA6, FABP4, DRD4, APOH, RBP1, A0A286ZPP1, STX12,
ABCD2, UCP2, APOC2, PSAP, TPCN2, LOC145303668, FABP2, PHETA1, P04416, ATP11A, SLC25A20, VAPB, FABP5, DRD3, CIDEA, APOB, ABCC1, DCTN1, SLC66A2, SLC10A4, ABCA3, PITPNM1, ABCA9, RFT1, SLC22A7,
PLSCR1, VPS54, TMEM63B, SLC10A6, SLC51B, CPT1A, A0A8W4FFV6, ANO3, SOAT1, ESYT1, ATG9B, LDLR, LDLRAP1, VAT1, OSBPL7, NOS2, INHBA, PLA2G2E, LBP, SERINC5, A0A8W4FH83, ATP8A1, SERAC1, SLC27A4, UCP3,
WNK4, TSPO, MTTP, TRIAP1, SLC10A3, SLC51A, ATP10A, CES1, ESYT2, RILP, ABCG4, BSP1, A0A287AE00, APOA2

Identifier: GO:0010876
Synonyms: lipid localisation
Parent terms: is a macromolecule localization
Child terms with annotated genes: lipid transport (264)
